Phenotype: Streak gonad
Species: Homo sapiens
Database: Human Phenotype Ontology gene annotations
Description: A type of gonadal dysgenesis in which the gonadal tissue is underdeveloped and appears as fibrous, streak-like structures instead of fully formed ovaries or testes.
Identifier: HP:0025733
Parent terms: is a Gonadal dysgenesis

Genes with this phenotype in their diseases (1):
- RBSN (rabenosyn, RAB effector): congenital myelofibrosis with anemia, neutropenia, developmental delay, and ocular abnormalities (OMIM:620939, 1/1)
